Organism: Homo sapiens
Source: DGIdb

Targets (6):
- GABRA1 (gamma-aminobutyric acid type A receptor subunit alpha1): modulator; GuideToPharmacology
- GABRA2 (gamma-aminobutyric acid type A receptor subunit alpha2): modulator; GuideToPharmacology
- GABRA3 (gamma-aminobutyric acid type A receptor subunit alpha3): modulator; GuideToPharmacology
- GABRA4 (gamma-aminobutyric acid type A receptor subunit alpha4): modulator; GuideToPharmacology
- GABRA5 (gamma-aminobutyric acid type A receptor subunit alpha5): modulator; GuideToPharmacology
- GABRA6 (gamma-aminobutyric acid type A receptor subunit alpha6): modulator; GuideToPharmacology

Compound: TETRAHYDRODEOXYCORTICOSTERONE
